Prostaglandin synthesis and regulation
Rattus norvegicus, Wikipathways, Enrichment Map gene sets

Identifier: WP303

Genes (29):
Scgb1a1, Ptgfr, Anxa5, Pla2g4a, Hsd11b1, Anxa6, Hsd11b2, Hpgd, Ptgir, Anxa4, Ednra, Tbxas1, S100a10, Ptgds, Edn1, Ptger3, Ptgs2, Anxa3, Ptger4, Anxa8, Ptgdr, Ptgis, Ptger2, Ptger1, Anxa1,
Prl, S100a6, Ptgs1, Ednrb
